PMC10329348-12967 2023 4308 MOESM1 ESM.pdf-5-EGFR EGFR
Homo sapiens, Enrichr library Rummagene kinases

Study: PMC10329348
Set type: gene sets mined from supplementary tables of open-access papers
Resource: https://rummagene.com/

Genes (19):
- ALK (ALK receptor tyrosine kinase)
- TET2 (tet methylcytosine dioxygenase 2)
- BRAF (B-Raf proto-oncogene, serine/threonine kinase)
- SPTA1 (spectrin alpha, erythrocytic 1)
- NF1 (neurofibromin 1)
- POLE (DNA polymerase epsilon, catalytic subunit)
- FAT1 (FAT atypical cadherin 1)
- PIK3CA (phosphatidylinositol-4,5-bisphosphate 3-kinase catalytic subunit alpha)
- NOTCH3 (notch receptor 3)
- TSC2 (TSC complex subunit 2)
- BRCA2 (BRCA2 DNA repair associated)
- LRP1B (LDL receptor related protein 1B)
- MGA (MAX dimerization protein MGA)
- TP53 (tumor protein p53)
- CREBBP (CREB binding lysine acetyltransferase)
- PTEN (phosphatase and tensin homolog)
- PLCG2 (phospholipase C gamma 2)
- PTPN11 (protein tyrosine phosphatase non-receptor type 11)
- FANCD2 (FA complementation group D2)
